# detection of cold stimulus involved in thermoception

Organism: Homo sapiens
Source: Gene Ontology annotations
Aspect: biological process
Evidence codes: IEA electronic annotation; ISS sequence or structural similarity

The series of events in which a cold stimulus is received and converted into a molecular signal as part of thermoception.

Genes annotated directly (1):
- GRIK2 (glutamate ionotropic receptor kainate type subunit 2): involved in, ISS; IEA

Identifier: GO:0120169
Synonyms: sensory detection of cold stimulus during thermoception; sensory transduction of cold stimulus during thermoception; thermoception, sensory detection of cold stimulus; thermoception, sensory transduction of cold stimulus
Parent terms: is a detection of temperature stimulus involved in thermoception; part of sensory perception of cold stimulus
